MP_ABNORMAL_VASCULAR_ENDOTHELIAL_CELL_MIGRATION
Mus musculus, MSigDB 2026.2.Mm, Mammalian Phenotype Ontology

anomaly in the movement of endothelial cell or their precursors to the appropriate location in the body

Exact source: MP:0003544

Members (15):
Cd82, Cd151, Fgf2, Ptk2b, Atp2a2, Adamts7, Map2k1, Arhgef4, Ecscr, Plxnd1, Dock1, Otulin, Hprt1, Anxa1, Nostrin
